Organism: Homo sapiens
Source: miEAA, GO Annotations indirect mature

microRNAs (1607):
hsa-miR-578, hsa-miR-3929, hsa-miR-891a-3p, hsa-miR-371a-5p, hsa-miR-6731-5p, hsa-miR-4722-3p, hsa-miR-10a-5p, hsa-miR-4738-3p, hsa-miR-27a-3p, hsa-miR-6085, hsa-miR-518a-3p, hsa-miR-370-3p, hsa-miR-6503-5p, hsa-miR-4726-3p, hsa-miR-129-5p, hsa-miR-6752-3p, hsa-miR-676-5p, hsa-miR-574-5p, hsa-miR-30a-5p, hsa-miR-544a, hsa-miR-3941, hsa-miR-6865-3p, hsa-miR-938, hsa-miR-3622b-3p, hsa-miR-4680-5p,
hsa-miR-6073, hsa-miR-6124, hsa-miR-485-5p, hsa-miR-6880-5p, hsa-miR-3921, hsa-miR-4503, hsa-miR-4463, hsa-miR-6513-5p, hsa-miR-6784-5p, hsa-miR-6741-3p, hsa-miR-2276-5p, hsa-miR-6790-5p, hsa-miR-6866-5p, hsa-miR-6858-3p, hsa-miR-548at-5p, hsa-miR-135b-5p, hsa-miR-6831-5p, hsa-miR-6511b-3p, hsa-miR-5683, hsa-miR-6795-3p, hsa-miR-148b-5p, hsa-miR-6780a-5p, hsa-miR-129-1-3p, hsa-miR-2392, hsa-miR-3663-3p,
hsa-miR-124-3p, hsa-miR-6888-3p, hsa-miR-6757-5p, hsa-miR-3662, hsa-miR-4305, hsa-miR-6771-3p, hsa-miR-92a-1-5p, hsa-miR-590-3p, hsa-miR-3926, hsa-miR-192-3p, hsa-miR-4469, hsa-miR-3190-3p, hsa-miR-7843-5p, hsa-miR-6803-5p, hsa-miR-571, hsa-miR-155-5p, hsa-miR-4772-3p, hsa-miR-6773-3p, hsa-miR-603, hsa-miR-4760-5p, hsa-miR-1260b, hsa-miR-548am-5p, hsa-miR-1185-2-3p, hsa-miR-5007-3p, hsa-miR-448,
hsa-miR-130b-3p, hsa-miR-1292-3p, hsa-miR-769-5p, hsa-miR-411-5p, hsa-miR-4728-5p, hsa-miR-4761-5p, hsa-miR-4535, hsa-miR-4534, hsa-miR-7856-5p, hsa-miR-1827, hsa-miR-6758-5p, hsa-miR-4694-3p, hsa-miR-5011-5p, hsa-miR-676-3p, hsa-miR-138-2-3p, hsa-miR-648, hsa-miR-4271, hsa-miR-519c-3p, hsa-miR-376c-5p, hsa-miR-136-5p, hsa-miR-3648, hsa-miR-519e-5p, hsa-miR-511-3p, hsa-miR-502-5p, hsa-miR-6827-5p,
hsa-miR-8087, hsa-miR-6501-3p, hsa-miR-331-5p, hsa-miR-5100, hsa-miR-4295, hsa-miR-2355-5p, hsa-miR-8059, hsa-miR-4428, hsa-miR-1343-5p, hsa-miR-1272, hsa-miR-5006-5p, hsa-miR-135a-3p, hsa-miR-4673, hsa-miR-668-3p, hsa-miR-133a-3p, hsa-miR-6514-3p, hsa-miR-1238-3p, hsa-miR-199a-3p, hsa-miR-4446-3p, hsa-miR-484, hsa-miR-125a-5p, hsa-miR-3925-3p, hsa-miR-1275, hsa-miR-4681, hsa-miR-16-2-3p,
hsa-miR-4510, hsa-miR-4474-3p, hsa-miR-6799-5p, hsa-miR-527, hsa-miR-548au-5p, hsa-miR-1825, hsa-miR-3622b-5p, hsa-miR-4482-3p, hsa-miR-3609, hsa-miR-4483, hsa-miR-4739, hsa-miR-6133, hsa-miR-493-3p, hsa-miR-520f-5p, hsa-miR-106b-3p, hsa-miR-656-3p, hsa-miR-7108-3p, hsa-miR-6727-3p, hsa-miR-4725-3p, hsa-miR-4537, hsa-miR-4653-5p, hsa-miR-210-3p, hsa-miR-4655-3p, hsa-miR-6720-5p, hsa-miR-4743-5p,
hsa-miR-519b-3p, hsa-miR-1285-5p, hsa-miR-6887-3p, hsa-miR-186-5p, hsa-miR-6845-3p, hsa-miR-4498, hsa-miR-3174, hsa-miR-3677-5p, hsa-miR-765, hsa-miR-3189-3p, hsa-miR-6733-5p, hsa-miR-6849-3p, hsa-miR-3165, hsa-miR-501-3p, hsa-miR-545-5p, hsa-miR-6818-5p, hsa-miR-6823-5p, hsa-miR-3184-3p, hsa-miR-3179, hsa-miR-3927-3p, hsa-miR-593-5p, hsa-miR-3940-3p, hsa-miR-1267, hsa-miR-4468, hsa-miR-3160-5p,
hsa-miR-520f-3p, hsa-miR-512-5p, hsa-miR-548h-3p, hsa-miR-3672, hsa-miR-4484, hsa-miR-4652-5p, hsa-miR-6839-5p, hsa-miR-374b-3p, hsa-miR-4257, hsa-miR-6883-5p, hsa-miR-3679-3p, hsa-miR-27b-3p, hsa-miR-183-5p, hsa-miR-4538, hsa-miR-8060, hsa-miR-876-5p, hsa-miR-650, hsa-miR-6840-3p, hsa-miR-33a-3p, hsa-miR-4698, hsa-miR-4793-5p, hsa-miR-548g-5p, hsa-miR-1226-5p, hsa-miR-5587-5p, hsa-miR-1914-3p,
hsa-miR-18b-5p, hsa-miR-4756-3p, hsa-miR-1243, hsa-miR-1915-5p, hsa-miR-4651, hsa-miR-3915, hsa-miR-330-5p, hsa-miR-4529-5p, hsa-miR-29b-3p, hsa-miR-1343-3p, hsa-miR-4517, hsa-miR-4306, hsa-miR-512-3p, hsa-miR-4326, hsa-miR-4491, hsa-miR-888-5p, hsa-miR-7152-3p, hsa-miR-4701-5p, hsa-miR-5589-5p, hsa-miR-1285-3p, hsa-miR-345-3p, hsa-miR-500b-3p, hsa-miR-4661-3p, hsa-miR-520d-3p, hsa-miR-6511a-5p,
hsa-miR-181c-5p, hsa-miR-3147, hsa-miR-548bb-3p, hsa-miR-525-5p, hsa-miR-3689c, hsa-miR-372-5p, hsa-miR-652-3p, hsa-miR-5691, hsa-miR-216b-3p, hsa-miR-132-3p, hsa-miR-146a-5p, hsa-miR-6872-3p, hsa-miR-1470, hsa-miR-148a-5p, hsa-miR-494-3p, hsa-miR-4650-3p, hsa-miR-4291, hsa-miR-6802-3p, hsa-miR-6072, hsa-miR-3152-3p, hsa-miR-616-5p, hsa-miR-548l, hsa-miR-4703-3p, hsa-miR-29a-3p, hsa-miR-6879-3p,
hsa-miR-218-2-3p, hsa-miR-3140-3p, hsa-miR-4317, hsa-miR-588, hsa-miR-297, hsa-miR-6839-3p, hsa-miR-642a-5p, hsa-miR-633, hsa-miR-32-5p, hsa-miR-326, hsa-miR-5697, hsa-miR-939-3p, hsa-miR-549a-3p, hsa-miR-4755-5p, hsa-miR-5001-3p, hsa-miR-577, hsa-miR-6879-5p, hsa-miR-378j, hsa-miR-6781-3p, hsa-miR-4753-3p, hsa-miR-3677-3p, hsa-miR-30e-5p, hsa-miR-219b-3p, hsa-miR-6755-5p, hsa-miR-340-3p,
hsa-miR-6735-5p, hsa-miR-298, hsa-miR-943, hsa-miR-134-3p, hsa-miR-7152-5p, hsa-miR-522-3p, hsa-miR-3136-3p, hsa-miR-3177-5p, hsa-miR-1-5p, hsa-miR-4733-3p, hsa-miR-877-3p, hsa-miR-5089-5p, hsa-miR-4424, hsa-miR-6834-5p, hsa-miR-4638-3p, hsa-miR-520h, hsa-miR-92a-3p, hsa-miR-342-3p, hsa-miR-548ad-5p, hsa-miR-6165, hsa-miR-520b-3p, hsa-miR-29a-5p, hsa-miR-4803, hsa-miR-5699-3p, hsa-miR-6889-5p,
hsa-miR-520g-3p, hsa-miR-4799-3p, hsa-miR-6722-3p, hsa-miR-6770-5p, hsa-miR-1246, hsa-miR-573, hsa-miR-6784-3p, hsa-miR-8054, hsa-miR-1914-5p, hsa-miR-4259, hsa-miR-3646, hsa-miR-200b-3p, hsa-miR-6765-5p, hsa-miR-223-5p, hsa-miR-376b-5p, hsa-miR-519b-5p, hsa-miR-6892-3p, hsa-miR-4522, hsa-miR-4799-5p, hsa-miR-6869-5p, hsa-miR-6874-3p, hsa-miR-1-3p, hsa-miR-4297, hsa-miR-5698, hsa-miR-4490,
hsa-miR-342-5p, hsa-miR-548i, hsa-miR-1273c, hsa-miR-767-5p, hsa-miR-671-3p, hsa-miR-7854-3p, hsa-miR-519d-3p, hsa-miR-5588-5p, hsa-miR-6742-3p, hsa-miR-3620-5p, hsa-miR-34c-3p, hsa-miR-6745, hsa-miR-642b-5p, hsa-miR-1237-5p, hsa-miR-1257, hsa-miR-1277-5p, hsa-miR-122-5p, hsa-miR-6827-3p, hsa-miR-488-5p, hsa-miR-6750-5p, hsa-miR-4477b, hsa-miR-6851-5p, hsa-miR-1301-3p, hsa-miR-6824-3p, hsa-miR-548d-3p,
hsa-miR-659-3p, hsa-miR-6797-5p, hsa-miR-653-5p, hsa-miR-562, hsa-miR-151a-3p, hsa-miR-3167, hsa-miR-1976, hsa-miR-1273h-5p, hsa-miR-3135a, hsa-miR-21-5p, hsa-miR-4653-3p, hsa-miR-3194-5p, hsa-miR-6835-5p, hsa-miR-3153, hsa-miR-2053, hsa-miR-378f, hsa-miR-205-3p, hsa-miR-4691-5p, hsa-miR-4723-3p, hsa-miR-4692, hsa-miR-3916, hsa-miR-3978, hsa-miR-655-5p, hsa-miR-3613-3p, hsa-miR-6069,
hsa-miR-523-5p, hsa-miR-6736-3p, hsa-miR-6841-3p, hsa-miR-515-5p, hsa-miR-944, hsa-miR-4662a-5p, hsa-miR-504-3p, hsa-miR-133b, hsa-miR-6747-5p, hsa-miR-373-3p, hsa-miR-4524b-3p, hsa-miR-644a, hsa-miR-625-5p, hsa-miR-205-5p, hsa-miR-365a-3p, hsa-miR-6079, hsa-miR-542-3p, hsa-miR-4705, hsa-miR-1303, hsa-miR-1264, hsa-miR-6832-3p, hsa-miR-302c-5p, hsa-miR-93-5p, hsa-miR-378d, hsa-miR-4722-5p,
hsa-miR-3689d, hsa-miR-4433b-3p, hsa-miR-6842-5p, hsa-miR-6887-5p, hsa-miR-8084, hsa-miR-548aw, hsa-miR-23b-3p, hsa-miR-6888-5p, hsa-miR-3655, hsa-miR-550a-3p, hsa-miR-933, hsa-miR-5189-5p, hsa-miR-4690-5p, hsa-miR-6090, hsa-miR-4253, hsa-miR-6769a-5p, hsa-miR-518f-5p, hsa-miR-3620-3p, hsa-miR-658, hsa-miR-664a-3p, hsa-miR-4638-5p, hsa-miR-3681-3p, hsa-miR-99a-5p, hsa-miR-6770-3p, hsa-miR-548n,
hsa-miR-665, hsa-miR-6886-3p, hsa-miR-4509, hsa-miR-195-5p, hsa-miR-4507, hsa-miR-409-3p, hsa-miR-6075, hsa-miR-374a-5p, hsa-miR-564, hsa-miR-4635, hsa-miR-4778-3p, hsa-miR-17-3p, hsa-miR-185-5p, hsa-miR-4460, hsa-miR-3936, hsa-miR-29c-3p, hsa-miR-6507-3p, hsa-miR-137-3p, hsa-miR-526b-5p, hsa-miR-4765, hsa-miR-5696, hsa-miR-4296, hsa-miR-663b, hsa-miR-1305, hsa-miR-135a-5p,
hsa-miR-4314, hsa-miR-517-5p, hsa-let-7i-5p, hsa-miR-3658, hsa-miR-3614-5p, hsa-miR-539-3p, hsa-miR-4262, hsa-miR-382-3p, hsa-miR-1972, hsa-miR-6780b-3p, hsa-miR-885-3p, hsa-miR-30a-3p, hsa-miR-142-5p, hsa-miR-6743-5p, hsa-miR-6878-5p, hsa-miR-4761-3p, hsa-miR-93-3p, hsa-miR-501-5p, hsa-miR-5193, hsa-miR-186-3p, hsa-miR-1281, hsa-miR-340-5p, hsa-miR-26a-1-3p, hsa-miR-4453, hsa-miR-6748-3p,
hsa-miR-6779-3p, hsa-miR-203a-3p, hsa-miR-142-3p, hsa-miR-24-3p, hsa-miR-139-5p, hsa-miR-6766-5p, hsa-miR-4700-3p, hsa-miR-548e-5p, hsa-miR-4276, hsa-miR-302f, hsa-miR-3622a-3p, hsa-miR-1911-5p, hsa-miR-4302, hsa-miR-3650, hsa-miR-301b-5p, hsa-miR-148b-3p, hsa-miR-193b-5p, hsa-miR-96-3p, hsa-miR-4645-3p, hsa-miR-1253, hsa-miR-889-3p, hsa-miR-6856-3p, hsa-miR-526b-3p, hsa-miR-7-1-3p, hsa-miR-422a,
hsa-miR-6129, hsa-miR-1290, hsa-miR-4287, hsa-miR-3689a-3p, hsa-miR-6801-5p, hsa-miR-1229-5p, hsa-miR-199a-5p, hsa-miR-3689e, hsa-miR-184, hsa-miR-149-5p, hsa-miR-299-3p, hsa-miR-582-3p, hsa-miR-30c-5p, hsa-miR-3139, hsa-miR-3149, hsa-miR-34b-5p, hsa-miR-4732-3p, hsa-miR-6503-3p, hsa-miR-4260, hsa-miR-4783-5p, hsa-miR-490-3p, hsa-miR-218-1-3p, hsa-miR-543, hsa-miR-367-3p, hsa-miR-6506-5p,
hsa-miR-383-5p, hsa-miR-485-3p, hsa-miR-4452, hsa-miR-1224-5p, hsa-miR-378i, hsa-miR-6893-5p, hsa-miR-4325, hsa-miR-130a-3p, hsa-miR-5584-5p, hsa-miR-513c-5p, hsa-miR-1538, hsa-miR-670-3p, hsa-miR-193b-3p, hsa-miR-3686, hsa-miR-6769b-3p, hsa-miR-3664-3p, hsa-miR-425-5p, hsa-miR-6515-5p, hsa-miR-3685, hsa-miR-6825-5p, hsa-miR-6751-5p, hsa-miR-6858-5p, hsa-miR-4723-5p, hsa-miR-508-5p, hsa-miR-4427,
hsa-miR-518b, hsa-miR-4421, hsa-miR-23a-3p, hsa-miR-1271-3p, hsa-miR-3125, hsa-miR-3162-5p, hsa-miR-6838-5p, hsa-miR-6781-5p, hsa-miR-488-3p, hsa-miR-3185, hsa-miR-10b-5p, hsa-miR-6873-5p, hsa-miR-1227-5p, hsa-miR-1293, hsa-miR-5001-5p, hsa-miR-3666, hsa-miR-183-3p, hsa-miR-7853-5p, hsa-miR-510-3p, hsa-miR-4644, hsa-miR-641, hsa-miR-6790-3p, hsa-miR-138-1-3p, hsa-miR-152-3p, hsa-miR-1249-5p,
hsa-miR-214-5p, hsa-miR-19b-3p, hsa-miR-4319, hsa-miR-1304-5p, hsa-miR-548ab, hsa-miR-6130, hsa-miR-4286, hsa-miR-4715-5p, hsa-miR-548aj-5p, hsa-miR-6127, hsa-miR-520a-3p, hsa-miR-4533, hsa-miR-30d-5p, hsa-miR-4447, hsa-miR-330-3p, hsa-miR-3692-5p, hsa-miR-4764-3p, hsa-miR-454-3p, hsa-miR-5047, hsa-miR-8063, hsa-miR-1304-3p, hsa-miR-6089, hsa-miR-2113, hsa-miR-4713-5p, hsa-miR-584-5p,
hsa-miR-6876-5p, hsa-miR-6866-3p, hsa-miR-631, hsa-miR-6882-3p, hsa-miR-4774-3p, hsa-miR-5003-5p, hsa-miR-3689f, hsa-miR-3617-5p, hsa-miR-7155-5p, hsa-miR-3134, hsa-miR-6764-3p, hsa-miR-4695-3p, hsa-miR-568, hsa-miR-4683, hsa-miR-452-3p, hsa-miR-6764-5p, hsa-miR-7161-5p, hsa-miR-296-3p, hsa-miR-92b-5p, hsa-miR-3123, hsa-miR-4766-5p, hsa-miR-216a-5p, hsa-miR-622, hsa-miR-1207-3p, hsa-miR-570-3p,
hsa-miR-507, hsa-miR-4632-5p, hsa-miR-3619-3p, hsa-miR-5706, hsa-miR-4645-5p, hsa-miR-6778-5p, hsa-miR-4776-5p, hsa-miR-4470, hsa-miR-6509-5p, hsa-miR-518d-5p, hsa-miR-6882-5p, hsa-miR-4689, hsa-miR-552-5p, hsa-miR-3187-3p, hsa-miR-3940-5p, hsa-miR-106a-3p, hsa-miR-1228-3p, hsa-miR-466, hsa-miR-513c-3p, hsa-miR-2355-3p, hsa-miR-6805-3p, hsa-miR-1178-3p, hsa-miR-4284, hsa-miR-6791-5p, hsa-miR-514b-5p,
hsa-miR-212-5p, hsa-miR-7851-3p, hsa-miR-4448, hsa-miR-372-3p, hsa-miR-6834-3p, hsa-miR-6785-3p, hsa-miR-3074-3p, hsa-miR-524-5p, hsa-miR-4682, hsa-miR-651-5p, hsa-miR-4782-5p, hsa-miR-548f-5p, hsa-miR-3065-5p, hsa-miR-20b-5p, hsa-miR-548b-3p, hsa-miR-450b-5p, hsa-miR-6511b-5p, hsa-let-7g-3p, hsa-miR-581, hsa-miR-5692b, hsa-miR-6134, hsa-miR-6773-5p, hsa-miR-1270, hsa-miR-509-3-5p, hsa-miR-3154,
hsa-miR-6077, hsa-miR-493-5p, hsa-miR-27b-5p, hsa-miR-4273, hsa-miR-5189-3p, hsa-miR-4514, hsa-miR-4786-3p, hsa-miR-3120-5p, hsa-miR-939-5p, hsa-miR-4455, hsa-miR-4511, hsa-miR-5581-5p, hsa-miR-4465, hsa-miR-5008-5p, hsa-miR-153-5p, hsa-miR-29b-2-5p, hsa-miR-4793-3p, hsa-miR-506-5p, hsa-miR-4434, hsa-miR-4708-5p, hsa-miR-495-3p, hsa-miR-3675-5p, hsa-miR-1206, hsa-miR-200a-5p, hsa-miR-4472,
hsa-miR-365b-3p, hsa-miR-215-3p, hsa-miR-19b-2-5p, hsa-miR-423-3p, hsa-miR-369-3p, hsa-miR-4475, hsa-miR-6788-5p, hsa-miR-4646-3p, hsa-miR-7159-3p, hsa-miR-4674, hsa-miR-98-5p, hsa-miR-6758-3p, hsa-miR-4660, hsa-miR-6783-3p, hsa-miR-548as-3p, hsa-miR-6791-3p, hsa-miR-196a-3p, hsa-miR-3680-3p, hsa-miR-548h-5p, hsa-miR-424-5p, hsa-miR-4744, hsa-miR-3977, hsa-miR-7110-5p, hsa-miR-30d-3p, hsa-miR-4451,
hsa-miR-8061, hsa-miR-3943, hsa-miR-218-5p, hsa-miR-135b-3p, hsa-miR-6724-5p, hsa-miR-3178, hsa-miR-106b-5p, hsa-miR-206, hsa-miR-4264, hsa-miR-204-3p, hsa-miR-103a-2-5p, hsa-miR-4430, hsa-miR-873-5p, hsa-miR-3682-5p, hsa-miR-2115-3p, hsa-miR-6807-5p, hsa-miR-144-5p, hsa-miR-1244, hsa-miR-8055, hsa-miR-4786-5p, hsa-miR-6862-5p, hsa-miR-6722-5p, hsa-miR-627-3p, hsa-miR-548d-5p, hsa-miR-1295b-3p,
hsa-miR-4288, hsa-miR-6794-3p, hsa-miR-637, hsa-miR-649, hsa-miR-629-5p, hsa-miR-6847-5p, hsa-miR-193a-3p, hsa-miR-5197-5p, hsa-miR-6750-3p, hsa-miR-5693, hsa-miR-4686, hsa-miR-636, hsa-miR-4710, hsa-miR-550a-3-5p, hsa-miR-4536-5p, hsa-miR-6726-3p, hsa-miR-432-3p, hsa-miR-887-5p, hsa-miR-126-3p, hsa-miR-1295a, hsa-miR-4316, hsa-miR-6512-3p, hsa-miR-5194, hsa-miR-8082, hsa-miR-1247-3p,
hsa-miR-3689b-5p, hsa-miR-4318, hsa-miR-26b-3p, hsa-miR-8073, hsa-miR-548ae-5p, hsa-miR-6811-5p, hsa-miR-657, hsa-miR-5692c, hsa-miR-335-3p, hsa-miR-3688-3p, hsa-miR-412-3p, hsa-miR-936, hsa-miR-1252-3p, hsa-miR-4283, hsa-miR-532-3p, hsa-miR-3934-5p, hsa-miR-4688, hsa-miR-1910-3p, hsa-miR-188-3p, hsa-miR-125b-5p, hsa-miR-1180-3p, hsa-miR-520a-5p, hsa-miR-630, hsa-miR-4745-3p, hsa-miR-4425,
hsa-miR-3170, hsa-miR-6792-5p, hsa-miR-3670, hsa-miR-200b-5p, hsa-miR-4290, hsa-miR-520e-3p, hsa-miR-320a-3p, hsa-miR-550b-2-5p, hsa-miR-526a-5p, hsa-miR-4524b-5p, hsa-miR-4755-3p, hsa-miR-6894-3p, hsa-miR-302a-3p, hsa-miR-4492, hsa-miR-3150b-3p, hsa-miR-6499-3p, hsa-miR-6836-3p, hsa-miR-7154-5p, hsa-miR-6819-5p, hsa-miR-6787-3p, hsa-miR-3919, hsa-miR-7150, hsa-miR-4668-5p, hsa-miR-554, hsa-miR-4742-3p,
hsa-miR-483-5p, hsa-miR-4436b-5p, hsa-miR-26b-5p, hsa-miR-10b-3p, hsa-miR-3197, hsa-miR-15a-5p, hsa-miR-3074-5p, hsa-miR-3614-3p, hsa-miR-1288-5p, hsa-miR-181a-5p, hsa-miR-4269, hsa-miR-378a-5p, hsa-miR-382-5p, hsa-miR-4432, hsa-miR-211-5p, hsa-miR-2861, hsa-miR-6747-3p, hsa-miR-3126-5p, hsa-miR-6510-5p, hsa-miR-153-3p, hsa-miR-8065, hsa-miR-6881-3p, hsa-miR-4763-3p, hsa-miR-34a-5p, hsa-miR-2682-3p,
hsa-miR-455-3p, hsa-miR-760, hsa-miR-188-5p, hsa-miR-4764-5p, hsa-miR-451a, hsa-miR-3942-3p, hsa-let-7f-5p, hsa-miR-6837-5p, hsa-miR-24-2-5p, hsa-miR-3194-3p, hsa-miR-4476, hsa-miR-8066, hsa-let-7d-5p, hsa-miR-3611, hsa-miR-937-5p, hsa-miR-873-3p, hsa-miR-514a-5p, hsa-miR-4443, hsa-miR-5590-3p, hsa-miR-891a-5p, hsa-miR-126-5p, hsa-miR-6870-5p, hsa-miR-548o-5p, hsa-miR-144-3p, hsa-miR-6890-5p,
hsa-miR-4641, hsa-miR-548p, hsa-miR-4499, hsa-miR-7846-3p, hsa-miR-4768-5p, hsa-miR-5010-3p, hsa-miR-4649-3p, hsa-miR-3175, hsa-miR-6894-5p, hsa-miR-4684-5p, hsa-miR-1283, hsa-miR-20a-5p, hsa-miR-2277-3p, hsa-miR-139-3p, hsa-miR-7106-3p, hsa-miR-6884-3p, hsa-miR-4679, hsa-miR-3976, hsa-miR-548q, hsa-miR-1265, hsa-miR-8076, hsa-miR-6734-5p, hsa-miR-5087, hsa-miR-6715b-5p, hsa-miR-4500,
hsa-miR-8062, hsa-miR-5093, hsa-miR-107, hsa-let-7a-5p, hsa-miR-3191-5p, hsa-miR-1225-3p, hsa-miR-30c-1-3p, hsa-miR-301a-3p, hsa-miR-4656, hsa-miR-2467-5p, hsa-miR-3145-3p, hsa-miR-4758-3p, hsa-miR-222-3p, hsa-miR-3135b, hsa-miR-423-5p, hsa-miR-324-5p, hsa-miR-6885-3p, hsa-miR-6867-5p, hsa-miR-6500-3p, hsa-miR-4433b-5p, hsa-miR-4292, hsa-miR-3683, hsa-miR-3157-3p, hsa-miR-4719, hsa-miR-3192-5p,
hsa-miR-766-5p, hsa-miR-3606-3p, hsa-miR-6847-3p, hsa-miR-25-5p, hsa-miR-6767-5p, hsa-miR-708-5p, hsa-miR-4795-3p, hsa-miR-6804-3p, hsa-miR-31-5p, hsa-miR-1207-5p, hsa-miR-583, hsa-let-7f-2-3p, hsa-miR-548as-5p, hsa-miR-4278, hsa-miR-518e-5p, hsa-miR-4433a-5p, hsa-miR-7154-3p, hsa-miR-7-5p, hsa-miR-607, hsa-miR-383-3p, hsa-miR-582-5p, hsa-miR-125a-3p, hsa-miR-6765-3p, hsa-miR-4282, hsa-miR-4467,
hsa-miR-6890-3p, hsa-miR-548u, hsa-miR-3661, hsa-miR-556-3p, hsa-miR-5196-5p, hsa-miR-4781-3p, hsa-miR-4667-3p, hsa-miR-4684-3p, hsa-miR-92a-2-5p, hsa-miR-4330, hsa-miR-4772-5p, hsa-miR-6779-5p, hsa-miR-506-3p, hsa-miR-548av-3p, hsa-miR-32-3p, hsa-miR-6798-5p, hsa-miR-6760-5p, hsa-miR-3934-3p, hsa-miR-181d-5p, hsa-miR-548e-3p, hsa-miR-1260a, hsa-miR-1307-3p, hsa-miR-376a-5p, hsa-miR-302b-3p, hsa-miR-6810-5p,
hsa-miR-6504-3p, hsa-let-7a-2-3p, hsa-miR-4252, hsa-miR-6753-3p, hsa-miR-4657, hsa-miR-1296-5p, hsa-miR-4488, hsa-miR-208b-3p, hsa-miR-6088, hsa-miR-615-3p, hsa-miR-6512-5p, hsa-miR-7110-3p, hsa-miR-4458, hsa-miR-548aq-5p, hsa-miR-539-5p, hsa-miR-4771, hsa-miR-548av-5p, hsa-miR-4768-3p, hsa-miR-548az-5p, hsa-miR-2277-5p, hsa-miR-6780b-5p, hsa-miR-4480, hsa-miR-513a-3p, hsa-miR-4707-3p, hsa-miR-5003-3p,
hsa-miR-371b-3p, hsa-miR-556-5p, hsa-miR-548az-3p, hsa-miR-518d-3p, hsa-miR-3119, hsa-miR-3689a-5p, hsa-miR-30b-3p, hsa-miR-6811-3p, hsa-miR-1306-3p, hsa-miR-5690, hsa-miR-522-5p, hsa-miR-378c, hsa-miR-4524a-5p, hsa-miR-518a-5p, hsa-miR-1279, hsa-miR-3944-5p, hsa-miR-708-3p, hsa-miR-6829-3p, hsa-miR-200a-3p, hsa-miR-374b-5p, hsa-miR-4446-5p, hsa-miR-892a, hsa-miR-155-3p, hsa-miR-548f-3p, hsa-miR-5583-3p,
hsa-miR-19b-1-5p, hsa-miR-6859-5p, hsa-miR-3155b, hsa-miR-1236-5p, hsa-miR-548bb-5p, hsa-miR-3166, hsa-miR-3138, hsa-miR-16-5p, hsa-miR-1226-3p, hsa-miR-3659, hsa-miR-8081, hsa-miR-200c-5p, hsa-miR-30b-5p, hsa-miR-4671-3p, hsa-miR-6853-3p, hsa-miR-1251-5p, hsa-miR-6828-5p, hsa-miR-6833-3p, hsa-miR-6774-5p, hsa-miR-100-3p, hsa-miR-4435, hsa-miR-877-5p, hsa-miR-8068, hsa-miR-214-3p, hsa-miR-520c-5p,
hsa-miR-4780, hsa-miR-3191-3p, hsa-miR-548a-3p, hsa-let-7c-5p, hsa-miR-4720-5p, hsa-miR-129-2-3p, hsa-miR-103a-3p, hsa-miR-6812-5p, hsa-miR-6086, hsa-miR-548s, hsa-miR-548o-3p, hsa-miR-635, hsa-miR-1915-3p, hsa-miR-548y, hsa-miR-6815-3p, hsa-miR-3606-5p, hsa-miR-6511a-3p, hsa-miR-7704, hsa-miR-128-2-5p, hsa-miR-3908, hsa-miR-4736, hsa-miR-3156-3p, hsa-miR-3202, hsa-miR-6780a-3p, hsa-miR-6782-5p,
hsa-miR-4677-3p, hsa-miR-4802-3p, hsa-miR-532-5p, hsa-miR-4664-5p, hsa-miR-335-5p, hsa-miR-19a-5p, hsa-miR-6842-3p, hsa-miR-6771-5p, hsa-miR-548ar-5p, hsa-miR-1202, hsa-miR-2467-3p, hsa-miR-640, hsa-miR-6837-3p, hsa-miR-6893-3p, hsa-miR-449c-5p, hsa-miR-552-3p, hsa-miR-101-3p, hsa-miR-127-5p, hsa-miR-2276-3p, hsa-miR-1321, hsa-miR-558, hsa-miR-124-5p, hsa-miR-18a-5p, hsa-miR-221-5p, hsa-miR-4716-3p,
hsa-miR-4322, hsa-miR-143-5p, hsa-miR-500a-5p, hsa-miR-4312, hsa-miR-490-5p, hsa-miR-553, hsa-miR-4725-5p, hsa-miR-1236-3p, hsa-miR-505-5p, hsa-miR-5579-5p, hsa-miR-520d-5p, hsa-miR-2117, hsa-miR-592, hsa-miR-197-5p, hsa-miR-1250-3p, hsa-miR-5006-3p, hsa-miR-4779, hsa-miR-620, hsa-miR-4735-3p, hsa-miR-17-5p, hsa-miR-7151-3p, hsa-miR-6799-3p, hsa-miR-4716-5p, hsa-miR-4633-5p, hsa-miR-4311,
hsa-miR-429, hsa-miR-369-5p, hsa-miR-561-3p, hsa-miR-651-3p, hsa-miR-6749-3p, hsa-miR-646, hsa-miR-5587-3p, hsa-miR-4436b-3p, hsa-miR-7111-5p, hsa-miR-557, hsa-miR-5787, hsa-miR-4487, hsa-miR-302d-5p, hsa-miR-519a-3p, hsa-miR-505-3p, hsa-miR-4795-5p, hsa-miR-221-3p, hsa-miR-6515-3p, hsa-miR-6795-5p, hsa-miR-302d-3p, hsa-miR-6728-3p, hsa-miR-3126-3p, hsa-miR-7155-3p, hsa-miR-3130-3p, hsa-miR-551b-5p,
hsa-miR-670-5p, hsa-miR-1233-5p, hsa-miR-758-5p, hsa-miR-377-5p, hsa-miR-6814-5p, hsa-miR-331-3p, hsa-miR-3173-5p, hsa-miR-296-5p, hsa-miR-181b-5p, hsa-miR-6769b-5p, hsa-miR-219a-2-3p, hsa-miR-5186, hsa-miR-6778-3p, hsa-miR-182-5p, hsa-miR-6832-5p, hsa-miR-4254, hsa-miR-26a-5p, hsa-miR-28-5p, hsa-miR-518f-3p, hsa-miR-320b, hsa-miR-19a-3p, hsa-miR-4784, hsa-miR-6507-5p, hsa-miR-3122, hsa-miR-145-5p,
hsa-miR-329-3p, hsa-miR-660-3p, hsa-miR-874-5p, hsa-miR-6752-5p, hsa-miR-608, hsa-miR-4796-3p, hsa-miR-759, hsa-miR-5688, hsa-miR-6721-5p, hsa-miR-4672, hsa-miR-337-5p, hsa-miR-4258, hsa-miR-25-3p, hsa-miR-548g-3p, hsa-miR-941, hsa-miR-6800-3p, hsa-miR-3689b-3p, hsa-miR-6756-5p, hsa-miR-375-3p, hsa-miR-663a, hsa-miR-223-3p, hsa-miR-5571-5p, hsa-miR-491-5p, hsa-miR-363-5p, hsa-miR-766-3p,
hsa-miR-5192, hsa-miR-6864-3p, hsa-miR-6804-5p, hsa-miR-18a-3p, hsa-miR-548b-5p, hsa-miR-4516, hsa-miR-1587, hsa-miR-384, hsa-miR-328-3p, hsa-miR-7156-3p, hsa-miR-744-5p, hsa-miR-4729, hsa-miR-569, hsa-miR-518c-5p, hsa-miR-378e, hsa-miR-4766-3p, hsa-miR-3675-3p, hsa-miR-3691-3p, hsa-miR-5007-5p, hsa-miR-181b-2-3p, hsa-miR-6805-5p, hsa-miR-3190-5p, hsa-miR-550b-3p, hsa-miR-3529-5p, hsa-miR-4748,
hsa-miR-9500, hsa-miR-302c-3p, hsa-miR-7703, hsa-miR-6821-3p, hsa-miR-4662a-3p, hsa-miR-3972, hsa-miR-4266, hsa-miR-3616-5p, hsa-miR-3163, hsa-miR-196b-5p, hsa-miR-4639-3p, hsa-miR-4518, hsa-miR-4757-3p, hsa-miR-770-5p, hsa-miR-199b-5p, hsa-miR-623, hsa-miR-34c-5p, hsa-miR-548t-5p, hsa-miR-7114-5p, hsa-miR-625-3p, hsa-miR-6892-5p, hsa-miR-548ap-5p, hsa-miR-1289, hsa-miR-192-5p, hsa-miR-6513-3p,
hsa-miR-498-5p, hsa-miR-4438, hsa-miR-7162-3p, hsa-miR-550a-5p, hsa-miR-3127-5p, hsa-miR-3148, hsa-miR-191-3p, hsa-miR-7107-3p, hsa-miR-3144-5p, hsa-miR-361-3p, hsa-miR-5585-3p, hsa-miR-4485-5p, hsa-miR-128-1-5p, hsa-miR-4643, hsa-miR-301a-5p, hsa-miR-3621, hsa-let-7c-3p, hsa-miR-4773, hsa-miR-133a-5p, hsa-miR-3913-5p, hsa-miR-146b-3p, hsa-miR-1294, hsa-miR-4501, hsa-miR-3176, hsa-miR-3928-3p,
hsa-miR-361-5p, hsa-miR-4666a-5p, hsa-miR-4763-5p, hsa-miR-4770, hsa-miR-6792-3p, hsa-miR-4687-5p, hsa-miR-208a-3p, hsa-miR-302b-5p, hsa-miR-3171, hsa-miR-4496, hsa-miR-559, hsa-miR-346, hsa-miR-26a-2-3p, hsa-miR-6739-5p, hsa-miR-5187-3p, hsa-miR-4520-3p, hsa-miR-4685-5p, hsa-miR-197-3p, hsa-miR-7106-5p, hsa-miR-30e-3p, hsa-miR-3671, hsa-miR-548au-3p, hsa-miR-4775, hsa-miR-6862-3p, hsa-miR-181b-3p,
hsa-miR-520c-3p, hsa-miR-22-3p, hsa-miR-548c-3p, hsa-miR-100-5p, hsa-miR-4320, hsa-miR-497-5p, hsa-miR-5196-3p, hsa-miR-5680, hsa-miR-3616-3p, hsa-miR-1911-3p, hsa-miR-449b-3p, hsa-miR-5681a, hsa-miR-4699-5p, hsa-miR-194-3p, hsa-miR-3120-3p, hsa-miR-619-5p, hsa-miR-4756-5p, hsa-miR-4505, hsa-miR-5681b, hsa-miR-9-5p, hsa-miR-503-5p, hsa-miR-212-3p, hsa-miR-4473, hsa-miR-3674, hsa-miR-6813-5p,
hsa-miR-4489, hsa-miR-95-5p, hsa-miR-24-1-5p, hsa-miR-138-5p, hsa-let-7b-5p, hsa-miR-4735-5p, hsa-miR-4308, hsa-miR-4711-3p, hsa-miR-4477a, hsa-miR-758-3p, hsa-miR-4646-5p, hsa-miR-486-3p, hsa-miR-224-3p, hsa-miR-3162-3p, hsa-miR-363-3p, hsa-miR-362-3p, hsa-miR-150-5p, hsa-miR-148a-3p, hsa-miR-3922-3p, hsa-miR-376a-2-5p, hsa-miR-4471, hsa-miR-3121-3p, hsa-miR-4680-3p, hsa-miR-4665-5p, hsa-miR-7973,
hsa-miR-2116-3p, hsa-miR-5703, hsa-miR-6748-5p, hsa-miR-4789-5p, hsa-miR-6785-5p, hsa-miR-4279, hsa-miR-6808-5p, hsa-miR-664b-3p, hsa-miR-3183, hsa-miR-7705, hsa-miR-548ac, hsa-miR-3144-3p, hsa-miR-105-5p, hsa-miR-7977, hsa-miR-671-5p, hsa-miR-136-3p, hsa-miR-215-5p, hsa-miR-320c, hsa-miR-6891-3p, hsa-miR-4429, hsa-miR-892c-5p, hsa-miR-1255b-5p, hsa-miR-579-3p, hsa-miR-1233-3p, hsa-miR-3155a,
hsa-miR-190a-3p, hsa-miR-3937, hsa-miR-519d-5p, hsa-miR-3156-5p, hsa-miR-4777-5p, hsa-miR-1224-3p, hsa-miR-6071, hsa-miR-140-5p, hsa-miR-7843-3p, hsa-miR-1266-3p, hsa-miR-4251, hsa-miR-4797-3p, hsa-miR-624-3p, hsa-miR-545-3p, hsa-miR-762, hsa-miR-711, hsa-miR-1909-3p, hsa-miR-5687, hsa-miR-519c-5p, hsa-miR-6875-3p, hsa-miR-1229-3p, hsa-miR-4714-5p, hsa-miR-3143, hsa-miR-502-3p, hsa-miR-5010-5p,
hsa-miR-4733-5p, hsa-miR-1248, hsa-miR-4797-5p, hsa-miR-4632-3p, hsa-miR-591, hsa-miR-1292-5p, hsa-miR-376a-3p, hsa-miR-875-5p, hsa-miR-185-3p, hsa-miR-4732-5p, hsa-miR-4433a-3p, hsa-miR-548ah-5p, hsa-miR-4789-3p, hsa-miR-371b-5p, hsa-miR-627-5p, hsa-miR-4777-3p, hsa-miR-377-3p, hsa-miR-548ak, hsa-miR-99b-5p, hsa-miR-6873-3p, hsa-miR-320e, hsa-miR-4527, hsa-miR-4717-3p, hsa-miR-496, hsa-miR-567,
hsa-miR-8085, hsa-miR-4478, hsa-miR-4531, hsa-miR-504-5p, hsa-miR-519a-5p, hsa-miR-3200-5p, hsa-miR-8077, hsa-miR-7113-5p, hsa-miR-10a-3p, hsa-miR-3124-3p, hsa-miR-1468-3p, hsa-miR-141-3p, hsa-miR-1322, hsa-miR-432-5p, hsa-miR-6777-5p, hsa-miR-4747-5p, hsa-miR-935, hsa-miR-6821-5p, hsa-miR-127-3p, hsa-let-7g-5p, hsa-miR-6809-3p, hsa-miR-370-5p, hsa-miR-6875-5p, hsa-miR-6759-3p, hsa-miR-6822-5p,
hsa-miR-4303, hsa-miR-203b-5p, hsa-miR-4668-3p, hsa-miR-3152-5p, hsa-miR-4708-3p, hsa-miR-548w, hsa-miR-1287-5p, hsa-miR-200c-3p, hsa-miR-96-5p, hsa-miR-1185-1-3p, hsa-miR-15b-5p, hsa-miR-4485-3p, hsa-miR-3184-5p, hsa-miR-4420, hsa-miR-195-3p, hsa-miR-7111-3p, hsa-miR-3133, hsa-miR-4525, hsa-miR-7160-5p, hsa-miR-4727-3p, hsa-miR-3664-5p, hsa-miR-3145-5p, hsa-miR-4701-3p, hsa-miR-421, hsa-miR-128-3p,
hsa-miR-654-3p, hsa-miR-7-2-3p, hsa-miR-324-3p, hsa-miR-33a-5p, hsa-miR-5190, hsa-miR-8485, hsa-miR-548k, hsa-miR-1324, hsa-miR-764, hsa-miR-6826-3p, hsa-miR-130b-5p, hsa-miR-3187-5p, hsa-miR-6768-3p, hsa-miR-3160-3p, hsa-miR-1266-5p, hsa-miR-6514-5p, hsa-miR-320d, hsa-miR-1255a, hsa-miR-500a-3p, hsa-miR-548ay-5p, hsa-miR-6741-5p, hsa-miR-378h, hsa-miR-373-5p, hsa-miR-4524a-3p, hsa-miR-587,
hsa-miR-5695, hsa-miR-4494, hsa-miR-599, hsa-miR-924, hsa-miR-6860, hsa-miR-769-3p, hsa-miR-216a-3p, hsa-miR-6817-3p, hsa-miR-541-5p, hsa-miR-6857-3p, hsa-miR-149-3p, hsa-miR-410-3p, hsa-miR-4731-5p, hsa-miR-6852-5p, hsa-miR-548j-5p, hsa-miR-548ar-3p, hsa-miR-3065-3p, hsa-miR-4778-5p, hsa-miR-6794-5p, hsa-miR-301b-3p, hsa-miR-3613-5p, hsa-miR-4704-5p, hsa-miR-3665, hsa-miR-3652, hsa-miR-942-3p,
hsa-miR-106a-5p, hsa-miR-4267, hsa-miR-632, hsa-miR-7515, hsa-miR-940, hsa-miR-8070, hsa-miR-4721, hsa-miR-6738-5p, hsa-miR-5692a, hsa-miR-6884-5p, hsa-miR-874-3p, hsa-miR-3974, hsa-miR-7847-3p, hsa-miR-6868-3p, hsa-miR-362-5p, hsa-miR-154-5p, hsa-miR-33b-5p, hsa-miR-5581-3p, hsa-miR-146a-3p, hsa-miR-4685-3p, hsa-miR-6718-5p, hsa-let-7e-5p, hsa-miR-548a-5p, hsa-miR-6746-5p, hsa-miR-6509-3p,
hsa-miR-548z, hsa-miR-450a-1-3p, hsa-miR-4697-5p, hsa-miR-4464, hsa-miR-548c-5p, hsa-miR-3688-5p, hsa-miR-6855-5p, hsa-miR-612, hsa-miR-6856-5p, hsa-miR-4294, hsa-miR-302e, hsa-miR-8071, hsa-miR-580-5p, hsa-miR-4265, hsa-miR-4670-3p, hsa-miR-378a-3p, hsa-miR-367-5p, hsa-miR-518c-3p, hsa-miR-27a-5p, hsa-miR-7976, hsa-miR-495-5p, hsa-miR-6867-3p, hsa-miR-30c-2-3p, hsa-miR-7974, hsa-miR-7156-5p,
hsa-miR-544b, hsa-miR-3918, hsa-miR-433-3p, hsa-miR-4742-5p, hsa-miR-6736-5p, hsa-miR-3913-3p, hsa-miR-3132, hsa-miR-6737-5p, hsa-miR-378b, hsa-miR-92b-3p, hsa-miR-196a-5p, hsa-miR-1910-5p, hsa-miR-1297, hsa-miR-4658, hsa-miR-2682-5p, hsa-miR-6516-5p, hsa-miR-143-3p, hsa-miR-4695-5p, hsa-miR-3612, hsa-miR-1262, hsa-miR-4293, hsa-miR-181a-2-3p, hsa-miR-500b-5p, hsa-miR-431-5p, hsa-miR-548x-5p,
hsa-miR-921, hsa-miR-580-3p, hsa-miR-1323, hsa-miR-140-3p, hsa-miR-3663-5p, hsa-miR-6732-5p, hsa-miR-204-5p

microRNA set: microtubule cytoskeleton (GO:0015630)
